Organism: Caenorhabditis elegans
Source: WormBase phenotype annotations
Further genes annotated only to more specific terms: 327

Genes whose perturbation gives this phenotype (44):
- oct-2 (Major facilitator superfamily (MFS) profile domain-containing protein): (RNAi) WBPaper00050377
- sftb-1 (Splicing factor 3B subunit 1 domain-containing protein): (allele) WBPaper00058725
- bus-16: (allele) WB:WBVar00145007
- srf-10: (allele) WB:WBVar00275411
- tdp-1 (Tar DNA-binding protein homolog 1): (allele) WBPaper00041295
- clec-178 (C-type lectin domain-containing protein): (RNAi) WBPaper00039783
- ser-5 (G-protein coupled receptors family 1 profile domain-containing protein): (allele) WBPaper00036766
- mig-2 (Ras-related C3 botulinum toxin substrate 1;Signal recognition particle protein): (allele) WBPaper00035198
- ugt-22 (UDP-glucuronosyltransferase): (allele) WBPaper00054583; (RNAi) WBPaper00054583
- skn-1 (BZIP domain-containing protein;Protein skinhead-1): (allele) WBPaper00054583; (RNAi) WBPaper00039783
- sng-1 (Synaptogyrin homolog 1): (allele) WBPaper00039786
- csa-1 (WD_REPEATS_REGION domain-containing protein): (allele) WBPaper00046135
- nhr-66 (Nuclear hormone receptor family member nhr-66): (allele) WBPaper00050371
- nhr-273 (Nuclear Hormone Receptor family): (allele) WBPaper00050371
- atl-1 (Serine/threonine-protein kinase ATR;non-specific serine/threonine protein kinase): (allele) WBPaper00042063
- bus-18 (Lysophosphatidylinositol acyltransferase 10): (allele) WB:WBVar00145002
- sdhb-1 (Succinate dehydrogenase): (RNAi) WBPaper00040490
- bus-8A (Ovule protein): (allele) WBPaper00031667
- T19A6.1 (PQ-loop repeat-containing protein 1): (allele) WBPaper00036766
- slo-1 (BK channel;Calcium-activated potassium channel slo-1): (allele) WBPaper00036766
- swip-10 (Metallo-beta-lactamase domain-containing protein 1): (allele) WBPaper00041219
- srf-3 (UDP-galactose/UDP-N-acetylglucosamine transporter srf-3): (allele) WB:WBVar00275411
- snb-1 (Synaptobrevin-1): (allele) WBPaper00039786
- bus-8B (Alpha-1,3/1,6-mannosyltransferase ALG2): (allele) WBPaper00031667; (allele) WB:WBVar00144929
- 21ur-8828 (ncRNA): (allele) WBPaper00035194
- tph-1 (Biopterin-dependent aromatic amino acid hydroxylase family profile domain-containing protein): (allele) WBPaper00036766
- unc-49 (Gamma-aminobutyric acid receptor subunit beta;Neur_chan_memb domain-containing protein;Neurotransmitter-gated ion-channel ligand-binding domain-containing protein;Neurotransmitter-gated ion-channel transmembrane domain-containing protein;uncharacterized protein): (allele) WBPaper00036766
- unc-29 (Acetylcholine receptor subunit beta-type unc-29): (allele) WBPaper00036766
- ZK1290.18 (ncRNA): (allele) WBPaper00036766
- cyp-35D1 (putative cytochrome P450 cyp-35D1): (RNAi) WBPaper00046025
- nhr-102 (Nuclear Hormone Receptor family): (allele) WBPaper00050371
- 21ur-15611 (ncRNA): (allele) WBPaper00035194
- dat-1 (Sodium-dependent dopamine transporter): (allele) WBPaper00041219
- nhr-176 (Nuclear hormone receptor family nhr-176): (RNAi) WBPaper00044018; (RNAi) WBPaper00046025
- acs-3 (Long-chain-fatty-acid--CoA ligase): (allele) WB:WBVar00296450
- lin-4 (ncRNA): (allele) WBPaper00036766
- unc-25 (Glutamate decarboxylase;Glutamate decarboxylase 1): (allele) WBPaper00036766
- glf-1 (Amine oxidase domain-containing protein): (allele) WBPaper00035194
- Y43D4A.2 (glucuronosyltransferase): (RNAi) WBPaper00054583
- mev-1 (Succinate dehydrogenase cytochrome b560 subunit, mitochondrial): (RNAi) WBPaper00040490
- uvs-1 (UV-stimulated scaffold protein A homolog): (allele) WBPaper00049412
- bus-17 (Hexosyltransferase): (allele) WB:WBVar00145005
- vha-10 (putative V-type proton ATPase subunit G): (RNAi) WBPaper00054080
- sdhd-1 (Putative succinate dehydrogenase): (RNAi) WBPaper00040490

Phenotype: drug hypersensitive
Animals respond to a specific drug at a lower concentration or a shorter exposure compared to control animals.
Identifier: WBPhenotype:0000010
Parent terms: is a drug response variant
Child terms with annotated genes: anesthetic hypersensitive (12); serotonin hypersensitive (15); inhibitors of sodium potassium ATPase hypersensitive (1); imipramine hypersensitive (1); colchicine hypersensitive (5); chloroquine hypersensitive (3); acetylcholinesterase inhibitor hypersensitive (87); calcium channel modulator hypersensitive (1); emetine hypersensitive (2); cholinergic agonist hypersensitive (114); hydroxyurea hypersensitive (9); Bacillus thuringiensis toxin hypersensitive (112); pore forming toxin hypersensitive (130); hydrogen sulfide hypersensitive (12)
